Organism: Homo sapiens
Source: Gene Ontology annotations
Aspect: cellular component
Evidence codes: IDA direct assay; IEA electronic annotation; ISS sequence or structural similarity

Genes annotated directly (11):
- PDE6A (phosphodiesterase 6A): is active in, IDA (part of retinal rod cell) PMID:20940301
- GUCY2D (guanylate cyclase 2D, retinal): located in, IEA
- RGS9BP (regulator of G protein signaling 9 binding protein): is active in, ISS (part of retinal rod cell)
- RHO (rhodopsin): is active in, IDA (part of retinal rod cell) PMID:25664179
- GNB5 (G protein subunit beta 5): is active in, ISS (part of retinal rod cell)
- PDE6B (phosphodiesterase 6B): is active in, IDA (part of retinal rod cell) PMID:20940301
- ABCA4 (ATP binding cassette subfamily A member 4): located in, ISS
- RGS9 (regulator of G protein signaling 9): is active in, IDA (part of retinal rod cell) PMID:10564809
- GNAT1 (G protein subunit alpha transducin 1): is active in, ISS
- PDE6G (phosphodiesterase 6G): is active in, ISS (part of retinal rod cell)
- GUCY2F (guanylate cyclase 2F, retinal): located in, IEA

GO term: rod photoreceptor disc membrane
Stack of disc membranes located inside a rod photoreceptor outer segment, and containing densely packed molecules of rhodopsin photoreceptor proteins that traverse the lipid bilayer. It is thought that rod disc membranes arise as evaginations of the ciliary membrane near the base of the outer segment, which then become completely separated from the ciliary membrane, during the development of the rod outer segment.
Identifier: GO:0120202
Parent terms: is a cytoplasmic vesicle membrane; is a photoreceptor disc membrane
Child terms with annotated genes: rod photoreceptor phosphodiesterase 6 complex (3)
